# MP_ABSENT_PEYER_S_PATCHES

Organism: Mus musculus
Source: MSigDB 2026.2.Mm, Mammalian Phenotype Ontology

lymphoid tissue missing from the mucosa of the small intestine

Members (20):
Sharpin Nfkb2 Cxcr5 Map3k14 Il7r Id2 Cd79b Tnf Cbfb Relb Il2rg Ltb Ltbr Ctnnb1 Rorc Il7 Prkdc Ikzf1 Rag2 Lta

Exact source: MP:0002831
